Organism: Homo sapiens
Source: Enrichr library BioPlex 2017
Set type: proteins that physically interact with the named protein or belong to its complex
Resource: http://bioplex.hms.harvard.edu/

Genes (16):
KLK6, LAMP2, MIER1, CD79A, SLC15A1, FAS, BSG, HDAC1, GLMP, EFNB3, H2BC1, TIMCC, CYBRD1, APOM, TNF, MIER2

Set: CDYL
